Disease: primary ciliary dyskinesia 41
Species: Drosophila melanogaster
Database: Alliance of Genome Resources disease annotations
Description: A primary ciliary dyskinesia characterized by hyperkinetic ciliary beat patterns, defects in ciliary orientation, chronic sinusitis, otitis media, and bronchiectasis that has material basis in homozygous or compound heterozygous mutation in the GAS2L2 gene on chromosome 17q12.
Identifier: DOID:0111858
Synonyms: CILD41; GAS2L2-RELATED CONDITION
Parent terms: is a autosomal recessive disease; is a primary ciliary dyskinesia
Evidence codes: IEA electronic annotation

Associated genes (1):
- pigs (pickled eggs): implicated via orthology, IEA based on Gas2l2 (Mmu)
